Organism: Caenorhabditis elegans
Source: Gene Ontology annotations
Aspect: cellular component
Evidence codes: IBA biological aspect of ancestor; IEA electronic annotation

Genes annotated directly (3):
- lmtr-2: part of, IBA
- lmtr-3 (Late endosomal/lysosomal adaptor and MAPK and MTOR activator 5): part of, IBA
- lmtr-5 (Late endosomal/lysosomal adaptor and MAPK and MTOR activator 5): part of, IEA; IBA

GO term: Ragulator complex
A vacuolar membrane-anchored guanine nucleotide exchange factor (GEF) complex for the Rag GTPases (Gtr1-Gtr2 GTPase complex GO:1990131) in TORC1 signaling pathway. In human, Ragulator is comprised of the membrane anchor subunit LAMTOR1 (Meh1p in S. cerevisiae, Lam1 in S. pombe), a GEF subunit LAMTOR2 ( Slm4 in S. cerevisiae , Lam2 in S. pombe ) , LAMTOR3 (no S. cerevisiae ortholog identified, Lam3 in S. pombe) , LAMTOR4 (no S. cerevisiae ortholog identified, Lam4 in S. pombe), and LAMTOR5 (no S. cerevisiae or S. pombe ortholog identified).
Identifier: GO:0071986
Synonyms: MAPKSP1/ROBLD3/C11orf59 complex; Rag GEF
Parent terms: is a guanyl-nucleotide exchange factor complex; is a membrane protein complex; part of vacuolar membrane
